myofibrillar myopathy 9
Danio rerio, Alliance of Genome Resources disease annotations

A myofibrillar myopathy characterized by adult onset of slowly progressive muscle weakness involving the diaphragm and resulting in respiratory insufficiency that has material basis in heterozygous mutation in the TTN gene on chromosome 2q31.

Identifier: DOID:0111188
Synonyms: distal myopathy with early respiratory failure, autosomal dominant; Edstrom Myopathy; hereditary inclusion body myopathy with early respiratory failure; Hereditary Myopathy with Early Respiratory Failure; HIBM-ERF; HMERF
Parent terms: is a myofibrillar myopathy; is a respiratory failure; is a distal myopathy
Evidence codes: IEA electronic annotation

Associated genes (2):
- ttn.1 (titin, tandem duplicate 1): implicated via orthology, IEA based on TTN (Hsa)
- ttn.2 (titin, tandem duplicate 2): implicated via orthology, IEA based on TTN (Hsa)
